# tRNA folding

Organism: Schizosaccharomyces pombe
Source: Gene Ontology annotations
Aspect: biological process
Evidence codes: EXP inferred from experiment; IMP mutant phenotype

The process of assisting in the folding of tRNAs into the correct tertiary structure.

Genes annotated directly (1):
- sla1 (La-motif domain-containing protein): involved in, EXP PMID:22203678; IMP PMID:28977649

Identifier: GO:0061818
Parent terms: is a RNA folding
